Organism: Homo sapiens
Source: Harmonizome dataset GO Molecular Function Annotations 2015
Set type: molecular function

Genes (7):
BHMT, BHMT2, INMT, MGMT, MTR, OCLN, TPMT

Gene list: s-methyltransferase activity
Catalysis of the transfer of a methyl group to the sulfur atom of an acceptor molecule. (Gene Ontology, GO_0008172)
Link: http://amigo.geneontology.org/amigo/term/GO:0008172
